GO term: hydroxypyruvate reductase (NADH) activity
Species: Xenopus tropicalis
Database: Gene Ontology annotations
Description: Catalysis of the reaction: (R)-glycerate + NAD+ = 3-hydroxypyruvate + NADH + H+.
Identifier: GO:0008465
Synonyms: glycerate dehydrogenase (NAD+) activity
Parent terms: is a hydroxypyruvate reductase [NAD(P)H] activity
Aspect: molecular function
Evidence codes: IBA biological aspect of ancestor

Genes annotated directly (3):
- grhpr (glyoxylate reductase/hydroxypyruvate reductase, gene 1): enables, IBA
- grhpr.2 (glyoxylate reductase/hydroxypyruvate reductase, gene 2): enables, IBA
- LOC594879 (glyoxylate reductase/hydroxypyruvate reductase-like protein): enables, IBA
